PMC10246827-pone.0286422.s005.xlsx-Sheet1-Supplementary Table 5 The 22 Proteins Interacted With CREB1 Using String Database CREB1
Homo sapiens, Enrichr library Rummagene transcription factors

Study: PMC10246827
Set type: gene sets mined from supplementary tables of open-access papers
Resource: https://rummagene.com/

Genes (22):
CRYZ DNMT1 EP300 FHL2 HDAC2 HMOX2 IRS2 JUNB KRAS NCOR1 NFKB2 PPP1CC PRKD2 PTGS2 RELA RPS6KA2 RPS6KA3 SMARCA4 TAF4 TNRC6A TNRC6B UBE2I
